Organism: Homo sapiens
Source: ChEA3 tissue library, liver
Content: genes co-expressed with the factor in samples of this tissue

Co-expressed genes (300):
PTCH2, RNY4P13, TTI2, MINAR2, CELF4, MICA, TTLL5, EEF1A1P31, SLC30A4, FFAR2, MSI1, OR9Q1, RNF150, CDH4, GSTT4, LRTM1, CCBE1, ZNF462, ENOX1, TRIM45, ABC7-42418200C9.1, AC008686.1, DAW1, MIR9-1HG, BAG4,
RP1-81D8.6, ZSWIM1, DPPA4, EEF1A1P13, MS4A2, ANKS1B, WDR43, PGBD4, RIC8B, PDGFA, RP11-473P24.2, CTD-2036J7.1, AC006499.5, KLLN, SRGAP2B, AC091493.1, FABP5P3, NIFKP4, KAT7, PPIAL4G, ACVR2A, CHST5, AP3B2, CDH19, PPIE,
RP5-964H19.2, ST8SIA1, FKBP9P1, CD47, HNRNPA1P54, KB-1980E6.2, EMX2, TFAP2C, EML2, NCAM1, XYLT2, ELAVL3, SCUBE1, NOVA1, FAM76A, ZNF578, RAF1P1, TBR1, RP1-34L19.1, LCLAT1, GSTA11P, CCNG1P1, RP11-428P16.3, GPATCH2, FCGR2A,
AC018512.1, OPRK1, RPS3AP46, FANK1, RP11-470B22.1, TRIM38, AICDA, EFR3B, LMO3, CCNB3P1, ZBTB8B, SPATA17, MSX1, BROX, RP11-556I14.3, NDUFA3P2, PTGIR, CPEB1, MON1B, GEMIN6, SLX4IP, RIPPLY3, ZNF638, RP11-113I24.1, POU2F1,
RP11-448K10.1, FBXO48, SAG, GCM1, RP11-8L18.3, GPALPP1, AC006499.4, FGF8, NMD3, SFI1, ZNF527, CNR2, NPM1P40, AC002429.5, FOXB1, GPR85, TCEANC2, PPM1N, CRB1, C10orf67, RP11-354K4.1, FANCD2, NCSTNP1, MTHFD2P1, FMR1,
DCD, CLASP1, TVP23CP1, MAPKBP1, RPL7L1P3, RREB1, SRGAP1, TYRO3P, RP11-350G24.2, SAMD12, AP000925.2, CTD-2062F14.2, RP11-1394O16.1, RP11-49K24.9, TMEM107, SACK1A, RP11-123C21.2, RP5-1041C10.3, RPL21P23, DNAL1, NEK10, WNT3, ZNF652, NEK5, RP11-16E23.4,
RP11-212F11.1, DNAJB5P1, AC005077.7, SCRG1, RP11-737O24.3, RP11-423E7.1, OR1S2, ATG12P2, WDR74, BCL10, RP11-198M15.1, RAD54L2, RASA4, AC008914.1, EXPH5, VPS13D, DCUN1D3, MYOG, CTD-2579N5.4, LILRB1, HMCN1, SHISA9, NAALADL2, ITGB3BP, RP11-375N15.1,
USP27X, HYAL4, EBF1, RP11-333E13.4, SENP2, ERCC4, PRELID1P3, COX6CP1, ZNF286B, TIAL1, EEF1A1P22, AC006499.3, DOCK7, PLCG2, UBE2D3P2, SLITRK2, TRIM72, RP3-453I5.2, RP3-354N19.3, RP11-216N14.7, BCDIN3D, GSG1, ZC3H11D, TSHR, RPGRIP1,
MEIOC, AC104058.1, LRRC37A, TBCAP3, LCOR, CCR4, AC096921.2, POU2F3, STAG2, RP11-10O17.1, GAPDHP54, ETFBKMT, RP11-1109M24.14, MMACHC, ZBTB25, OR8B5P, MMS22L, CTC-250P20.1, AC096949.1, EFCAB3, ETF1P2, TPT1P12, HSPE1P11, DR1, TMEM14EP,
LGI1, AC006499.1, AC010240.2, C4orf36, PSMD10P1, AC006499.7, ZNF688, OR5I1, PDLIM3, RPL21P135, TNRC6B, ADNP, SDC3, OR2G1P, PKNOX2, RP11-467I20.4, SUZ12P1, RP11-959F10.6, GS1-165B14.2, RP11-631M6.3, AL023806.1, SENP7, NRSN1, ZNF26, LRRTM4,
RP11-193I22.2, TEDDM1, RP11-384B12.2, AC004386.4, HMGN1P36, DPP6, SORL1, SYDE2, RNASEH2B, ZNF460, SRP9P1, LINC02898, TMEM182, APOL4, OSBPL10, POU5F1P5, ZNF562, ARL2BPP5, NANOGP6, SULT1A1, ZNF285, SAMD13, NPAS3, RYKP1, CAP2P1,
PHC3, NABP1, RP11-631M21.7, PPIP5K2, RP11-484L7.2, KCTD9P4, RP11-477G18.1, RP11-455G16.1, CD80, RP11-436M15.1, PCBD2, ATP5PBP1, CYP4A44P, RP11-680L20.1, UBA52P8, FNTAP2, KLHL33, DCAKD, RIN2, RP11-443F16.1, CLDN20, KIAA1210, RIMBP3C, NOL9, RP11-3J11.1

Transcription factor: ZNF354B (zinc finger protein 354B)
